Transcription factor: TFE3 (transcription factor binding to IGHM enhancer 3)
Species: Homo sapiens
Database: DoRothEA, low-confidence levels D and E
Confidence scale: A (highest, curated) to E (lowest, predicted from motifs or co-expression)

Confidence E, positive mode of regulation (1394):
A4GALT, AARS1, ABCB8, ABCC3, ABCF2, ABHD4, ABL1, ABLIM2, ACAP3, ACAT1, ACE2, ACOT9, ACOX1, ACTB, ACTMAP, ACTN1, ACTN4, ACTR1A, ADAM15, ADAMTS2, ADAMTS9, ADAMTSL4, ADCY3, ADD1, ADGRE2,
ADISSP, ADORA2A, AGA, AGO2, AGPAT1, AGTRAP, AIDA, AIFM2, AKAP10, AKAP12, AKIRIN2, AKR1C1, AKT1, ALDH3A2, ALDH5A1, ALG1, ALOXE3, AMACR, AMDHD2, AMPD2, ANKRD12, ANKRD13B, ANKRD33B, ANKRD40, ANKRD53,
ANKRD61, ANXA2, ANXA5, ANXA6, AOC2, AP1M1, AP1S2, AP2A1, AP2A2, AP2M1, AP5Z1, APBA3, APBB1, APEX1, APOL1, APOL2, ARAF, ARFGEF2, ARFRP1, ARHGAP17, ARHGAP23, ARHGAP45, ARHGAP6, ARHGDIA, ARHGEF10,
ARHGEF16, ARHGEF17, ARHGEF2, ARHGEF26, ARHGEF9, ARL2, ARL8A, ARMC9, ARMCX2, ARMCX3, ARMCX4, ARMCX6, ARPC1B, ARPC4, ARRB2, ARRDC1, ARSK, ASPNAT, ASPSCR1, ATF4, ATG9A, ATL3, ATN1, ATP11C, ATP13A2,
ATP2B4, ATP5ME, ATP6V0A1, ATP6V0D1, ATP6V1G1, ATP6V1H, ATP7A, ATXN1L, ATXN2L, ATXN7L3, AUP1, AXL, B3GALT6, B3GAT3, B4GALNT3, B4GALT3, B4GALT5, B9D2, BAG3, BAG6, BAHD1, BAX, BCAP31, BCL2L1, BCL2L2,
BCL3, BCL6, BCL7B, BCR, BDH1, BDNF, BEST1, BEX1, BEX3, BHMT2, BICD2, BIN1, BIN3, BLNK, BLOC1S1, BMI1, BMP1, BMP4, BORCS8, BORCS8-MEF2B, BPNT1, BPTF, BRDT, BROX, BRSK2,
BSG, BTBD6, C10orf53, C14orf119, C14orf93, C19orf12, C19orf25, C19orf47, C19orf53, C1orf216, C1QTNF1, C1R, C1RL, C1S, C2orf72, C3, C8orf74, CACNA2D4, CALHM2, CALU, CAMK1, CAMSAP1, CAMSAP2, CAMTA1, CAMTA2,
CAP1, CAPN10, CAPN7, CARD19, CASC3, CATSPERD, CBARP, CBL, CBX6, CC2D1B, CC2D2A, CCAR1, CCDC107, CCDC112, CCDC124, CCDC13, CCDC137, CCDC69, CCDC71L, CCDC9, CCM2, CCND3, CCNT1, CCT7, CD151,
CD164, CD2BP2, CD320, CD59, CD63, CD81, CD99L2, CDC25B, CDC26, CDC37L1, CDC42EP2, CDC42EP4, CDC42SE1, CDIPT, CDK16, CDK2, CDK20, CDK2AP2, CDK4, CDKL3, CDKN2D, CDR2, CDR2L, CEBPB, CELF6,
CENPB, CEP63, CERS2, CERS5, CHAF1A, CHD3, CHIC1, CHMP4C, CHMP7, CHRDL2, CHST15, CHST3, CIAO2B, CISD3, CLCF1, CLCN5, CLCN6, CLCN7, CLEC16A, CLIC1, CLMP, CLN3, CLPB, CLPTM1L, CLSTN3,
CLU, CNIH4, CNN3, CNOT12, CNPPD1, COA7, COL4A1, COL4A2, COL5A3, COLEC11, COLGALT1, COMMD3, COMMD3-BMI1, COMMD4, COMTD1, COPS7A, COQ4, COQ8B, CORO1B, CORO1C, CORO7, CORO7-PAM16, COX7A1, CRB3, CREB3,
CRK, CROCC, CRTC3, CRYAB, CSF1, CSGALNACT2, CSNK1D, CSPG4, CSRNP2, CSTB, CTDNEP1, CTDSP2, CTIF, CTNNA1, CTNNB1, CTPS1, CTSB, CTSD, CTTN, CUTA, CYB5R3, CYP4F12, CYREN, CYSTM1, CYTH3,
DAPK3, DAXX, DAZAP1, DCK, DCTN2, DCTN4, DCUN1D3, DDRGK1, DDT, DDX19A, DDX23, DDX5, DEDD, DEGS1, DENND1A, DENND1B, DENND2A, DENND2B, DENND3, DENND4B, DENND5A, DENND6A, DEPDC1, DEXI, DHDDS,
DHPS, DHX34, DIP2B, DLGAP4, DMAC2, DMTN, DNAAF1, DNAAF9, DNAJB6, DNAJC16, DNAJC8, DNMT3A, DNTTIP1, DOCK11, DOHH, DOK1, DOP1B, DPP9, DPYSL2, DRAM1, DRC3, DUSP22, DUSP23, DUSP3, DVL2,
DVL3, DYRK1A, DYRK1B, E2F4, E2F6, ECE1, EEPD1, EFHB, EHBP1L1, EHD2, EHHADH, EIF1B, EIF2S1, EIF3B, EIF3I, EIF5A2, ELAVL1, ELMO2, ELOVL5, EMC2, EMD, EME1, EMILIN1, EML3, EMP3,
ENKUR, ENO1, ENO2, ENSA, ENTPD6, ENTREP3, EPHX2, ERP29, ESYT1, ETV1, EVA1C, EXOC3L2, EXTL3, EYA2, FABP9, FADS3, FAHD1, FAM110A, FAM117A, FAM124A, FAM131A, FAM13A, FAM174C, FAM20C, FAM219A,
FAM222B, FAM3A, FAM50A, FAM53C, FASN, FBH1, FBRS, FBXL12, FBXL16, FBXL5, FDX2, FERMT2, FGF11, FGFR1, FHIP2B, FHL3, FLCN, FLII, FLNA, FLOT1, FLOT2, FMO4, FMO5, FNDC3A, FNDC4,
FOXK2, FOXM1, FOXP4, FRK, FRMD4A, FRMD8, FSTL3, FTL, FTSJ1, FUCA1, FUNDC2, FUT1, FXR2, FXYD5, G6PD, GAA, GAB4, GABARAP, GABRR2, GALM, GALNS, GALNT2, GAPDH, GAREM2, GAS7,
GATA4, GATAD2A, GATD1, GBE1, GBGT1, GBP2, GCKR, GDI1, GET3, GET4, GFPT2, GGA2, GGT1, GGT6, GIGYF2, GIT1, GK, GLA, GLB1L, GLIPR2, GLIS2, GLRX, GLYR1, GMIP, GMNN,
GNA12, GNA13, GNAI2, GNB1, GNB2, GNL1, GNPTG, GNS, GPC1, GPM6B, GPR108, GPR4, GPS2, GPX1, GPX3, GRAMD1A, GRINA, GRIPAP1, GRWD1, GSDME, GSK3A, GSPT1, GSTO1, GSTZ1, GTF2E2,
GTF2H1, GTPBP2, GTPBP6, GUCY2C, GUF1, GYPC, GZF1, H6PD, HABP4, HACL2, HAGH, HAPSTR1, HDAC5, HDAC7, HDGF, HDLBP, HELQ, HEXA, HGS, HLA-E, HLA-G, HM13, HMGN2, HNRNPD, HNRNPH2,
HNRNPM, HOXA1, HOXA7, HOXA9, HOXB3, HOXC5, HOXD11, HPS3, HPS4, HPS5, HSD17B8, HSDL1, HSF1, HSP90AB1, HSPB1, HSPB6, HSPB8, HSPBAP1, HSPG2, HTATIP2, HTRA2, HYOU1, IER5L, IFI16, IFITM2,
IFITM3, IFNGR2, IGF2R, IGFBP4, IKBKB, IL15RA, IL17D, IL17RA, IL20RB, IL22RA1, IL37, IL4R, IL6ST, ILF3, ILRUN, INPP5K, INS-IGF2, INTS1, IQSEC1, ISG20L2, ITGA3, ITGA5, ITGB1BP1, ITGB5, ITPK1,
ITPKC, ITSN1, JDP2, JMJD6, JMJD8, JOSD1, JPT2, KATNA1, KATNIP, KCNK15, KCNU1, KCTD10, KCTD17, KCTD2, KCTD21, KDELR1, KDM2A, KDM4C, KDM6A, KHSRP, KIAA0513, KIAA0930, KIAA1191, KIF1C, KIF7,
KIRREL1, KLC1, KLC2, KLF6, KLHL12, KLHL17, KLHL22, KLHL25, KLHL29, KPNA6, KSR1, KXD1, LACTB2, LAMA5, LAMP1, LAMTOR5, LARP6, LASP1, LATS2, LBH, LDHB, LEFTY2, LENG9, LGALS1, LILRA5,
LILRB3, LIMK2, LIN28A, LIN52, LITAF, LMNA, LMO7, LNPK, LNX2, LONP1, LOXL3, LPCAT1, LRBA, LRFN3, LRP1, LRP10, LRP3, LRRC37A3, LRRC37B, LRRC41, LRRC42, LRRC8A, LSM10, LTBR, LTO1,
LUZP1, LYPLAL1, LZTS2, MACF1, MAD2L2, MAEA, MAFF, MAFG, MAP1B, MAP2K2, MAP3K12, MAP3K3, MAP3K6, MAP3K8, MAP4, MAP4K4, MAP7D1, MAP7D3, MAPK1, MAPK11, MAPK3, MAPK7, MAPKAP1, MAPKAPK2, MAPRE1,
MARCHF8, MARF1, MAST2, MBOAT2, MBOAT7, MCAM, MCM2, MCOLN1, MCRIP1, MCUB, MDFIC, MED13L, MED15, MED28, MEFV, MEGF8, MFGE8, MFHAS1, MGAT1, MGST1, MICAL3, MICOS13, MICU1, MID1, MIMS1,
MINAR1, MIPEP, MIS18A, MKRN2OS, MLLT1, MLXIP, MMD, MMP14, MNT, MOB3A, MOB3C, MORC2, MORF4L1, MORF4L2, MPP7, MPRIP, MPV17, MPZL1, MRAP, MRAS, MRFAP1, MROH1, MRPL27, MRPL36, MRPS18C,
MRPS2, MRTFA, MSL1, MSN, MSRB2, MTA2, MTARC1, MTCH1, MTHFR, MTMR12, MTRF1L, MVP, MYDGF, MYH9, MYL12A, MYL5, MYL6, MYO18A, MYO1C, MYO9B, NAA40, NABP1, NACC2, NADK, NAGPA,
NAPA, NATD1, NCKAP5L, NCKIPSD, NDEL1, NDUFA7, NDUFS2, NDUFS6, NECTIN2, NELFE, NET1, NEU1, NEURL2, NFATC3, NFE2L2, NFIC, NFKB2, NFKBIB, NGRN, NIPSNAP1, NIPSNAP2, NLGN2, NLRP10, NME2, NME4,
NMT1, NNMT, NOAZFP, NOD1, NONO, NPC1, NPHP4, NPM2, NPR1, NR1D2, NR1H2, NR2C2AP, NRBF2, NRIP3, NRL, NRM, NSFL1C, NSMF, NT5DC1, NTHL1, NTMT1, NUCB1, NUDC, NUDCD3, NUMBL,
NUTF2, OAZ1, OCIAD1, ODAD3, ODF2, OGDHL, OLFM2, OSBPL1A, OSBPL5, OSGEP, OSGIN1, OSMR, OSTM1, OTUD1, OTUD5, PALM, PAPPA, PARVA, PARVB, PATL1, PBX2, PC, PCBP1, PCED1A, PCOTH,
PDCD6IP, PDE1B, PDGFB, PDIK1L, PDLIM4, PDP1, PEA15, PECR, PEDS1, PEF1, PELO, PES1, PET117, PEX5, PEX7, PFDN2, PFKFB3, PGAM1, PGAP6, PGD, PGS1, PHC2, PHF13, PHF20L1, PHF21A,
PHF23, PHF3, PHLDB2, PHLPP2, PI4K2A, PI4KA, PIAS4, PICALM, PIERCE1, PIEZO1, PIP4K2C, PIP4P1, PIP5K1A, PIP5K1C, PISD, PITPNM1, PITPNM2, PJA1, PKDCC, PKIG, PKM, PKN1, PKNOX1, PLAAT3, PLAT,
PLBD2, PLCB3, PLD3, PLD6, PLEKHA4, PLEKHG2, PLEKHM1, PLEKHM2, PLEKHO1, PLEKHO2, PLIN2, PLK4, PLOD2, PLOD3, PLP2, PLPP2, PLPP6, PLPPR2, PLXNA3, PML, PNMA1, PNPLA6, POFUT4, POLD4, POLG,
POLR1D, POLR2E, POLR2H, POLR2L, POLR3C, POR, PPA1, PPARG, PPARGC1A, PPFIBP2, PPME1, PPP1R12C, PPP1R18, PPP1R9B, PPP2R3B, PPP2R5B, PPP6R3, PRAF2, PRDX6, PRICKLE3, PRKCSH, PRMT1, PRMT3, PROSER2, PRR13,
PRR14, PRRC2A, PSMA7, PSMB4, PSMB8, PTBP1, PTCH1, PTDSS2, PTGIS, PTK2B, PTMS, PTP4A2, PTPN12, PTPN23, PTPRS, PVR, PXDC1, PXDN, PXN, PYCR1, PYGL, PYGO2, QTRT1, R3HDM4, RAB11FIP3,
RAB11FIP5, RAB13, RAB21, RAB26, RAB27B, RAB31, RAB32, RAB34, RAB35, RAB36, RAB3GAP2, RAB5A, RAB5C, RAB6B, RABAC1, RABEP1, RAD23A, RAD9A, RAI14, RALY, RAN, RANGAP1, RANGRF, RAP1B, RARA,
RASA3, RASAL3, RASIP1, RASL11A, RASSF2, RBBP4, RBBP6, RBL1, RBM15, RBMS1, RBPMS, RBPMS2, RCAN1, RCAN3, RCBTB1, RCN1, RCN3, RELA, RELL2, RETREG2, RFXANK, RGMA, RGS12, RGS3, RHEB,
RHNO1, RHOC, RHOG, RHOQ, RIC1, RIC8A, RILPL1, RIMOC1, RIN3, RIOK1, RIPK2, RIPOR1, RMC1, RNF10, RNF115, RNF145, RNF146, RNF24, RNF41, RNH1, RNMT, ROM1, RPA1, RPS28, RPS6KL1,
RRAGB, RRAS, RSPRY1, RTF2, RTL8A, RTL8B, RTL8C, RTN4, RUSC2, RXRA, S100A10, S1PR2, S1PR3, SACK1G, SACS, SAE1, SAG, SAMD12, SAMD13, SAMD4B, SAMHD1, SAR1A, SARM1, SAT1, SBNO1,
SBNO2, SCAF4, SCMH1, SCRN1, SCYL1, SDC3, SDCBP, SDF4, SECTM1, SELENON, SEMA4C, SEMA6B, SENP3, SEPHS2, SEPSECS, SEPTIN9, SERPING1, SERPINH1, SERTAD3, SESN2, SF3B2, SGCB, SGO1, SH2B2, SH3GL1,
SH3KBP1, SH3PXD2B, SH3RF2, SHC1, SHISA5, SHKBP1, SHMT1, SIDT2, SIK3, SIPA1, SIRPA, SIRT1, SIRT7, SKI, SKIC3, SLC10A3, SLC12A4, SLC12A6, SLC12A7, SLC13A3, SLC16A13, SLC16A3, SLC16A9, SLC18B1, SLC25A32,
SLC25A33, SLC25A38, SLC25A51, SLC26A11, SLC33A1, SLC35A3, SLC35A5, SLC35B2, SLC35C1, SLC35F6, SLC39A1, SLC39A13, SLC39A14, SLC41A1, SLC43A3, SLC48A1, SLC4A2, SLC50A1, SLC9B2, SLCO3A1, SMAD3, SMG5, SMG6, SMIM26, SMNDC1,
SMYD4, SNAP29, SNAPIN, SNN, SNRNP48, SNRPA, SNX8, SOCS2, SPACA6, SPART, SPATA13, SPECC1L, SPINDOC, SPNS1, SPRED3, SPRING1, SPRY4, SPRYD3, SPTBN1, SQSTM1, SRF, SRPX, SRRT, SSB, SSBP4,
SSH1, SSR1, SSRP1, ST3GAL1, ST3GAL2, ST3GAL4, ST6GALNAC4, ST6GALNAC6, STARD13, STARD3, STARD3NL, STAT3, STAT5A, STAT5B, STAT6, STIP1, STK10, STK17B, STK3, STK31, STK33, STK40, STMN1, STOM, STRN4,
STX11, STX1A, STX4, STX5, STX6, STXBP1, SUB1, SUMF1, SUPT16H, SUPV3L1, SURF4, SYDE1, SYNGAP1, SYNPO, SZRD1, TADA1, TAF6, TAF6L, TAF8, TAGLN2, TAP1, TAPBP, TAPBPL, TARBP1, TATDN2,
TBC1D1, TBC1D10B, TBC1D16, TBC1D20, TBC1D25, TBCB, TBKBP1, TCEAL1, TCEAL2, TCEAL3, TCEAL8, TCF7L1, TCN2, TCOF1, TEAD2, TEAD3, TEAD4, TENT4A, TEP1, TESK1, TEX12, TGFB1, TGFB1I1, THAP11, THNSL1,
THOP1, TICAM1, TIMM13, TIMP1, TKT, TKTL2, TLCD2, TLE3, TLE5, TLN1, TM9SF1, TM9SF4, TMBIM1, TMC6, TMEM109, TMEM116, TMEM117, TMEM150A, TMEM184B, TMEM204, TMEM214, TMEM258, TMEM43, TMEM80, TNFAIP3,
TNFRSF14, TNFRSF1A, TNFRSF1B, TNIP1, TNIP2, TNPO2, TNS2, TOM1L2, TOMM40L, TOP1MT, TPBG, TPD52L2, TPM4, TPP1, TPRA1, TPST1, TPTE, TRAF7, TRAM2, TRAPPC2L, TRAPPC3, TRAPPC5, TRAPPC8, TRIM16L, TRIM47,
TRIM55, TRIM56, TRIM8, TRIO, TRIP10, TRIP6, TRPM7, TRUB2, TSC1, TSC2, TSC22D2, TSEN2, TSHZ3, TSLIG1, TSPAN17, TSR3, TSSC4, TTYH3, TUBB, TULP3, TWIST2, TXLNA, TXLNG, TXNRD1, TYRO3,
U2AF2, U2SURP, UBA1, UBAP1, UBAP2, UBAP2L, UBE2B, UBE2D3, UBE2E2, UBE2G2, UBE2I, UBE2L6, UBE2Q1, UBE2V2, UBE2Z, UBE4B, UBFD1, UBN1, UBQLN4, UBTD1, UBXN6, UFD1, UGT1A1, UHRF2, UNC45A,
UQCRC2, USB1, USHBP1, USP28, USP31, USP32, USP35, USP42, VAMP5, VAPA, VASP, VPS11, VPS16, VPS26A, VPS26C, VPS33A, WASHC2A, WASHC2C, WBP1L, WBP2, WDR1, WDR27, WDR37, WDR81, WDR90,
WFIKKN1, WIPF2, WIZ, WSB1, WWC3, WWP2, WWTR1, XKR9, XPO6, XYLT1, YBX2, YIPF1, YKT6, YWHAG, YWHAH, ZBTB40, ZBTB47, ZBTB7A, ZBTB7B, ZC3H11A, ZC3H18, ZC3H7B, ZCCHC24, ZDHHC11, ZDHHC18,
ZDHHC7, ZDHHC9, ZFAND3, ZFP92, ZFYVE26, ZFYVE27, ZNF143, ZNF280A, ZNF292, ZNF317, ZNF512, ZNF630, ZNF711, ZNF74, ZNF789, ZNFX1, ZNRD2, ZSCAN10, ZYX
